Disease: Hypoxia-Ischemia, Brain
Species: Homo sapiens
Database: DisGeNET, curated associations
UMLS: C0752308
Class: Disease or Syndrome

Associated genes (5):
- HIF1A (hypoxia inducible factor 1 subunit alpha): score 0.53; CTD; 1 papers
- IRAK1 (interleukin 1 receptor associated kinase 1): score 0.30; CTD; 1 papers
- NOS2 (nitric oxide synthase 2): score 0.30; CTD; 1 papers
- VEGFA (vascular endothelial growth factor A): score 0.30; CTD; 1 papers
- IRAK4 (interleukin 1 receptor associated kinase 4): score 0.30; CTD; 1 papers
